# telomerase RNA binding

Organism: Gallus gallus
Source: Gene Ontology annotations
Aspect: molecular function
Evidence codes: IBA biological aspect of ancestor; IEA electronic annotation

Binding to the telomerase RNA template.

Genes annotated directly (4):
- SMG5 (SMG5, nonsense mediated mRNA decay factor): enables, IBA; IEA
- SMG6 (SMG6 nonsense mediated mRNA decay factor): enables, IBA; IEA
- SMG7 (SMG7, nonsense mediated mRNA decay factor): enables, IBA
- TERT (telomerase reverse transcriptase): enables, IBA; IEA

Genes annotated directly: enables, IEA (10):
- SNRPN (small nuclear ribonucleoprotein polypeptide N)
- XRN1 (5'-3' exoribonuclease 1)
- PARN (poly(A)-specific ribonuclease)
- DHX36 (DEAH-box helicase 36)
- DCP2 (decapping mRNA 2)
- NAF1 (nuclear assembly factor 1 ribonucleoprotein)
- DKC1 (dyskerin pseudouridine synthase 1)
- EXOSC10 (exosome component 10)
- HNRNPU (heterogeneous nuclear ribonucleoprotein U)
- PINX1 (PIN2 (TERF1) interacting telomerase inhibitor 1)

Identifier: GO:0070034
Parent terms: is a RNA binding
